KCNG3 (Homo sapiens): relations recorded in curated interaction databases

KCNG3 interacts with DDX39A (BioGRID) [PMID 32393512]; KCNB1 (BioGRID/HPRD) [PMID 11852086, 12060745, 19074135]; KCNB2 (BioGRID) [PMID 19074135]; KCNC1 (BioGRID/HPRD) [PMID 12060745]; KCNF1 (BioGRID/HPRD) [PMID 12060745]; MYC (IntAct) [PMID 21150319]; TRIM25 (BioGRID) [PMID 29117863]; VIRMA (BioGRID) [PMID 29507755].